# hsa-let-7c-5p (part 1 of 4)

Organism: Homo sapiens
Source: DIANA-TarBase v9

Targets supported by 3LIFE (6):
- STAT2 (signal transducer and activator of transcription 2)
- GPRASP3 (G protein-coupled receptor associated sorting protein family member 3)
- DLX4 (distal-less homeobox 4)
- RFX6 (regulatory factor X6)
- EN2 (engrailed homeobox 2)
- HES5 (hes family bHLH transcription factor 5)

Targets supported by 3LIFE, Chimeric fragments (1):
CRK

Targets supported by 3LIFE, Chimeric fragments, HITS-CLIP, PAR-CLIP (2):
- E2F5 (E2F transcription factor 5)
- RHOB (ras homolog family member B)

Targets supported by 3LIFE, HITS-CLIP (10):
CREM, HHAT, HOXD1, HSF1, LMTK1, OLFM4, RARB, RNF7, SMAD6, TTF1

Targets supported by 3LIFE, HITS-CLIP, Luciferase Reporter Assay, PAR-CLIP (1):
TRIM71

Targets supported by 3LIFE, HITS-CLIP, PAR-CLIP (16):
- CNNM2 (cyclin and CBS domain divalent metal cation transport mediator 2)
- DNMT1 (DNA methyltransferase 1)
- ETNK2 (ethanolamine kinase 2)
- EZH2 (enhancer of zeste 2 polycomb repressive complex 2 subunit)
- ID1 (inhibitor of DNA binding 1)
- MAF1 (MAF1 negative regulator of RNA polymerase III)
- MICB (MHC class I polypeptide-related sequence B)
- MYCL (MYCL proto-oncogene, bHLH transcription factor)
- NRM (nurim)
- PBX3 (PBX homeobox 3)
- RHOV (ras homolog family member V)
- SETDB1 (SET domain bifurcated histone lysine methyltransferase 1)
- SPDEF (SAM pointed domain containing ETS transcription factor)
- SREBF1 (sterol regulatory element binding transcription factor 1)
- USF2 (upstream transcription factor 2, c-fos interacting)
- XBP1 (X-box binding protein 1)

Targets supported by 3LIFE, PAR-CLIP (1):
- BCCIP (BRCA2 and CDKN1A interacting protein)

Targets supported by CLASH (1):
- SNUPN (snurportin 1)

Targets supported by CLASH, Chimeric fragments (1):
- ZNF526 (zinc finger protein 526)

Targets supported by CLASH, Chimeric fragments, HITS-CLIP, PAR-CLIP (1):
- MT-CO1 (mitochondrially encoded cytochrome c oxidase I)

Targets supported by CLASH, Chimeric fragments, HITS-CLIP, PAR-CLIP, qCLASH (2):
- HMGA2 (high mobility group AT-hook 2)
- MT-ATP6 (mitochondrially encoded ATP synthase 6)

Targets supported by CLASH, HITS-CLIP, PAR-CLIP (8):
AGO1, BPTF, CCNB2, CDC42BPA, IPO7, MEF2C, PPAN-P2RY11, UBA52

Targets supported by CLASH, HITS-CLIP, PAR-CLIP, qCLASH (1):
MT-ND1

Targets supported by CLASH, PAR-CLIP (1):
ZNF581

Targets supported by Chimeric fragments (33):
BUD31, C18orf32, C1D, C1QBP, CDCA4, CENPA, CENPQ, COX7A2L, DNAJC11, DNAJC21, GPBP1L1, HOXB6, HOXB7, HOXD10, HPRT1, ID2, NAPG, PLS3, RIOK1, RPS14, RPS27, RRS1, SLC37A3, SMIM12, SRP9,
THAP1, TIMM21, TSN, UQCRH, ZC3H11A, ZDHHC7, ZNF140, ZNF566

Targets supported by Chimeric fragments, HITS-CLIP (41):
- LYSMD3 (LysM domain containing 3)
- SLMAP (sarcolemma associated protein)
- EIF3F (eukaryotic translation initiation factor 3 subunit F)
- NDUFB11 (NADH:ubiquinone oxidoreductase subunit B11)
- CRLF3 (cytokine receptor like factor 3)
- SLC22A17 (solute carrier family 22 member 17)
- HAND1 (heart and neural crest derivatives expressed 1)
- RNF8 (ring finger protein 8)
- RUNX1T1 (RUNX1 partner transcriptional co-repressor 1)
- EPHA4 (EPH receptor A4)
- RPS6KA3 (ribosomal protein S6 kinase A3)
- RBM48 (RNA binding motif protein 48)
- NMT1 (N-myristoyltransferase 1)
- EIF1AX (eukaryotic translation initiation factor 1A X-linked)
- SRSF8 (serine and arginine rich splicing factor 8)
- MAP3K10 (mitogen-activated protein kinase kinase kinase 10)
- ENTREP2 (endosomal transmembrane epsin interactor 2)
- FBXW11 (F-box and WD repeat domain containing 11)
- DENND6A (DENN domain containing 6A)
- NEFL (neurofilament light chain)
- TNPO3 (transportin 3)
- UAP1 (UDP-N-acetylglucosamine pyrophosphorylase 1)
- IPO9 (importin 9)
- UBE2B (ubiquitin conjugating enzyme E2 B)
- PTGR3 (prostaglandin reductase 3)
- KLF9 (KLF transcription factor 9)
- AMOT (angiomotin)
- ZNF569 (zinc finger protein 569)
- RAP2A (RAP2A, member of RAS oncogene family)
- MIGA1 (mitoguardin 1)
- STK24 (serine/threonine kinase 24)
- GORAB (golgin, RAB6 interacting)
- RAB5C (RAB5C, member RAS oncogene family)
- FBXL5 (F-box and leucine rich repeat protein 5)
- SRSF1 (serine and arginine rich splicing factor 1)
- MATR3 (matrin 3)
- FAM171B (family with sequence similarity 171 member B)
- SMAD1 (SMAD family member 1)
- OTUD3 (OTU deubiquitinase 3)
- KCNJ2 (potassium inwardly rectifying channel subfamily J member 2)
- ARL4C (ARF like GTPase 4C)

Targets supported by Chimeric fragments, HITS-CLIP, Luciferase Reporter Assay, PAR-CLIP (1):
IGF1R

Targets supported by Chimeric fragments, HITS-CLIP, PAR-CLIP (358):
ABT1 ACLY ACSL4 ACTN4 ACVR1B ADNP AFDN AKAP10 AKAP8 AKIRIN1 ANKHD1-EIF4EBP3 ANKLE2 ANP32E AP1M1 AP3M1 APPBP2 ARCN1 ARID1A ARID3B ARL5B ARL6IP1 ARL8B ASPM ASPNAT ASXL1
ATP2A2 ATP6V1C1 ATXN1 ATXN7L3B AURKB B4GALT6 BAZ1A BCL2 BCL2L13 BEND4 BPNT2 BRF2 BTG2 C5orf22 C5orf24 CAND1 CBX2 CBX4 CBX5 CDK2 CDT1 CEP97 CERS2 CFL2 CHD6
CHD7 CHERP CHML CKB CLINT1 CLN6 CLPTM1 CLTC CNIH1 CNOT11 COX14 CPSF7 CRKL CRY2 CSNK1E CTDNEP1 CTDSPL CTPS1 DDX17 DDX24 DHX33 DHX34 DICER1 DIS3L DMWD
DNA2 DNM2 DPF2 DYRK2 EEF2K EGLN1 EIF3D EIF4G2 EIF4H ELL ESPL1 EXOSC10 FAM220A FASTKD5 FAXC FBL FBXO45 FKBP4 FLAD1 FNDC3A FOXA1 FOXC1 FOXK1 FOXK2 FUS
FXR2 GALNT2 GATA6 GMNN GNA12 GNB2 GOLT1B GOSR1 GPR180 GPR63 GPRC5A GRPEL2 GTF3A GXYLT1 HERPUD2 HIC2 HIPK2 HMMR HNRNPA2B1 HNRNPF HNRNPH2 HOMER1 HOXA3 HSDL1 HSP90AA1
IGF2BP1 ISCU ITPRID2 KARS1 KBTBD6 KBTBD8 KIF18B KLHL15 KLHL42 KMT5B KPNA5 LAMC1 LCOR LDLR LGALS3BP LIN54 LMBR1L LMNB1 LRIG2 LRIG3 LRRC41 LRRC58 LRRC8B MAP3K21 MAP3K9
MAPK6 MARCKS MASTL MCM7 MEAF6 MED13L MIER3 MKRN1 MLLT10 MMS22L MORC3 MRI1 MRPL22 MRPL58 MRPS16 MSH2 MSL2 MSMO1 MTF2 MTMR2 MTNAP1 MYO9A NAA30 NAA50 NAP1L1
NAP1L4 NCOA2 NCOA7 NDC1 NDUFB4 NELFCD NEMP1 NFE2L3 NFIC NID1 NKRF NME6 NOL4L NOTCH2 NR6A1 NRF1 NUP62 ODC1 OXA1L OXR1 PAFAH1B1 PAG1 PCNP PDE12 PDIA3
PEG10 PFN1 PHACTR2 PHAF1 PHC3 PHF6 PIAS1 PIGM PIM1 PLAG1 PMAIP1 PNRC1 POGZ POLR2B POMK PPP1R12A PPP2CA PPP2R5C PPP6R3 PRDM1 PROSER1 PRPF38B PSMB3 PSMD11 PTTG1IP
PXK QRICH1 RAB21 RAB4A RABEP1 RAP2C RBM12B RBSN RDH10 REL RFX1 RFX7 RGS16 RIOX1 RNASEH2B RNF149 RNF167 RNF26 RNMT RNPS1 RRAGA RSAD1 RTL6 S100PBP SACK1G
SALL1 SAMD4B SCAF4 SCML1 SDE2 SENP6 SERPINB9 SESN2 SETD1A SETD5 SF1 SH3GLB1 SHOC2 SKI SLC29A1 SLC35B4 SLC38A2 SLC5A3 SLC71A1 SMC1A SMG8 SOAT1 SOCS4 SOCS7 SON
SOX4 SPEN SPINT1 SPRYD4 SRF SRRM2 SSBP4 SSRP1 SSX2IP STARD7 STAU1 STC2 STX16 SUDS3 SUOX SURF4 TAF5L TAOK1 TASOR2 TBPL1 TCEAL8 TICAM1 TICRR TIMM23 TLCD3A
TMBIM1 TMEM167B TMEM209 TMEM243 TMEM267 TMEM33 TMEM38A TMEM43 TMOD2 TOB1 TP53INP2 TPX2 TRIR TSC22D2 TSR1 TTL TUB TXNDC11 UBAP1 UBAP2 UBE2O UBE2T UBE2W UBE3B USP24
USP36 USP42 UTP25 VANGL1 VTA1 WNT5A YIPF3 YTHDF3 ZBTB39 ZC3HAV1 ZDHHC21 ZDHHC9 ZFHX4 ZFP91 ZFX ZMYND11 ZNF142 ZNF146 ZNF256 ZNF264 ZNF281 ZNF292 ZNF460 ZNF507 ZNF567
ZNF620 ZNF638 ZNF639 ZNF641 ZNF644 ZNF691 ZNF697 ZNF8

Targets supported by Chimeric fragments, HITS-CLIP, PAR-CLIP, RNA-Seq (2):
GNG5, PGRMC1

Targets supported by Chimeric fragments, HITS-CLIP, PAR-CLIP, RNA-Seq, qCLASH (2):
- PRKAA2 (protein kinase AMP-activated catalytic subunit alpha 2)
- ERO1A (endoplasmic reticulum oxidoreductase 1 alpha)

Targets supported by Chimeric fragments, HITS-CLIP, PAR-CLIP, qCLASH (17):
ATP6V0E1, HECTD1, KDM5C, KMT2D, MDM2, NCAPD2, NUCKS1, NUP153, PRPF8, PURA, RIMOC1, SMARCC1, SMARCD1, SMG5, TRRAP, YOD1, ZFP36

Targets supported by Chimeric fragments, PAR-CLIP (55):
- ANP32B (acidic nuclear phosphoprotein 32 family member B)
- ASXL2 (ASXL transcriptional regulator 2)
- ATP1B3 (ATPase Na+/K+ transporting subunit beta 3)
- BACC1 (BPTF associated chromatin complex component 1)
- C10orf88 (chromosome 10 open reading frame 88)
- CAV2 (caveolin 2)
- CDKN1B (cyclin dependent kinase inhibitor 1B)
- DPM2 (dolichyl-phosphate mannosyltransferase subunit 2, regulatory)
- ELMOD2 (ELMO domain containing 2)
- FEM1C (fem-1 homolog C)
- FZD8 (frizzled class receptor 8)
- GNAI1 (G protein subunit alpha i1)
- GNL3 (G protein nucleolar 3)
- HOXA10 (homeobox A10)
- KPNA2 (karyopherin subunit alpha 2)
- KTI12 (KTI12 chromatin associated homolog)
- LDHB (lactate dehydrogenase B)
- LIMS1 (LIM zinc finger domain containing 1)
- MAL2 (mal, T cell differentiation protein 2)
- MAPKAP1 (MAPK associated protein 1)
- MARCKSL1 (MARCKS like 1)
- MED8 (mediator complex subunit 8)
- MEX3C (mex-3 RNA binding family member C)
- NCR3LG1 (natural killer cell cytotoxicity receptor 3 ligand 1)
- NDUFV3 (NADH:ubiquinone oxidoreductase subunit V3)
- NUP58 (nucleoporin 58)
- ORMDL3 (ORMDL sphingolipid biosynthesis regulator 3)
- PALB2 (partner and localizer of BRCA2)
- PARP1 (poly(ADP-ribose) polymerase 1)
- PCNA (proliferating cell nuclear antigen)
- PGM3 (phosphoglucomutase 3)
- PNPLA8 (patatin like domain 8, phospholipase A2)
- POLR2A (RNA polymerase II subunit A)
- PSMC3IP (PSMC3 interacting protein)
- PTOV1 (PTOV1 extended AT-hook containing adaptor protein)
- REST (RE1 silencing transcription factor)
- RORA (RAR related orphan receptor A)
- RPL30 (ribosomal protein L30)
- RPL8 (ribosomal protein L8)
- SAT1 (spermidine/spermine N1-acetyltransferase 1)
- SERTAD2 (SERTA domain containing 2)
- TNRC6A (trinucleotide repeat containing adaptor 6A)
- TUBA1C (tubulin alpha 1c)
- TXN (thioredoxin)
- ULK1 (unc-51 like autophagy activating kinase 1)
- ULK3 (unc-51 like kinase 3)
- UROD (uroporphyrinogen decarboxylase)
- USPL1 (ubiquitin specific peptidase like 1)
- VKORC1 (vitamin K epoxide reductase complex subunit 1)
- ZEB1 (zinc finger E-box binding homeobox 1)
- ZMAT3 (zinc finger matrin-type 3)
- ZNF57 (zinc finger protein 57)
- ZNF629 (zinc finger protein 629)
- ZNF703 (zinc finger protein 703)
- ZNF799 (zinc finger protein 799)

Targets supported by Chimeric fragments, PAR-CLIP, RNA-Seq (1):
ARL5A

Targets supported by Chimeric fragments, PAR-CLIP, qCLASH (2):
GNAI3, KLF10

Targets supported by Chimeric fragments, qCLASH (2):
- PSMD8 (proteasome 26S subunit, non-ATPase 8)
- TRAPPC1 (trafficking protein particle complex subunit 1)

Targets supported by HITS-CLIP (3029):
COL14A1, ILDR1, FRMD3, C1S, ITPKB, ADCK1, FBXL17, PRMT5, BPNT1, CXXC5, WDR25, CLASP2, NDRG4, CEP41, FILIP1, SYN1, ARNT2, GBE1, FKBPL, KITLG, FAM111A, FILIP1L, DAP3, FSTL4, IFT22,
CLEC11A, ZNF385D, SDHAF3, RNF14, TMED7-TICAM2, ENSG00000289690, KDR, ZCRB1, GPS1, FARS2, RASA2, RAB5A, FHOD3, RPL34, GRIA2, SH2B3, STMN4, AP1AR, RASA4, BCAS3, DTX3, ADCY5, JDP2, RNF182, ANGEL1,
ZNF746, ST3GAL2, MFAP3L, CD34, EIF2S1, HOXA11, ZNF276, SIGLEC1, VWC2, SLC4A3, FKBP1B, SUSD4, TRIM39, RRP8, EPCAM, MSX2, ZNF624, PCDHA2, PRODH, WNT2B, GRIK4, CFAP36, CSAD, CLIP4, CRCP,
TTC19, QNG1, CLCN6, VPS13B, PGAM2, RBKS, CELA3B, MAD1L1, SYDE1, STK31, PHF13, ALDOA, DYSF, GPR21, NOTCH2NLC, ZNF415, PARG, XKR7, RAB35, KIAA1958, TESPA1, CHURC1-FNTB, FGF13, LHX9, RPS6KA2,
ALDH3B2, NBR1, ENSG00000283189, PJA1, CASP5, PRMT8, ENSG00000262302, ATCAY, MSRB2, SLC17A9, APLF, PGP, C3, ZNF134, COL9A3, NELL1, COMMD7, SCLY, UNC79, DCUN1D4, BBS5, SEC14L5, FMN2, CD36, OSTF1,
TMT1A, ADGRA3, EDARADD, ENSG00000262526, EIF2S3B, SAXO6, ELOVL4, GRIA3, IRX3, RYR1, KLHDC2, OPRD1, SH3PXD2B, EPB41L4A, CUX2, ABCA5, PPWD1, TP53RK, NDUFAF7, ZFP1, CAMK1, DOCK7, CAMK2A, RIN3, SDR16C5,
GPR4, TRAPPC8, CPT2, SMARCD2, DGKI, SERPINB7, ENSG00000289724, IL6, EVI5, GLB1L2, CORO2B, ANAPC10, SERPINB1, TMEM131, SOD2, THBS2, ANKRD34A, ATF1, HERC4, GTPBP1, GOT2, PCDHGB4, C3orf70, PURG, INO80B-WBP1,
RPS6KA6, PCSK2, TXNDC15, CYTH2, USP49, ENSG00000285854, ENSG00000254706, PPM1G, RWDD2B, CYP20A1, NOTCH2NLA, EPHA7, CSMD3, CTNNA2, FASTKD2, CHORDC1, ZDHHC2, LMOD2, CDSN, NPPB, PLEKHM3, CENPB, AKAP6, ADRA1A, ATL1,
CACNG8, AIFM1, TTC21B, TAOK3, SMYD1, ZIM2, P2RX5-TAX1BP3, MAGEE1, EDC3, PRADC1, NNMT, MERTK, UXS1, SPPL2A, GPR83, KCNC2, MORF4L1, SGIP1, RNF175, ATP6V0C, CAMK1G, HNRNPAB, TMEM178A, LOXL4, ZNF329,
ZNF274, RBFOX3, RPRD1A, SYT16, MOXD1, BORA, ADAM23, SNX10, RETREG1, ALDH1L2, RNF141, SDK2, SORBS2, GLE1, PRRC2B, FAIM2, PCDHGB5, SAR1A, GBP3, BIVM, ACOT9, ATP7A, OTUD7A, TECPR1, ZBTB46,
TRMT13, UBE2V2, LIN7C, DACH1, LRP2, MAPK10, GAMT, FGFR2, UBA7, ENSG00000288725, PAX8, LZTFL1, MAP4K4, ARHGEF28, BHLHE41, ACOT4, ART3, UQCC1, ZBTB7C, DNAJC25, PAM16, KLHL13, ZC3H10, PCNT, TRPM2,
TSPOAP1, COL25A1, ENSG00000264187, SCRN3, GUCD1, GADD45G, ENSG00000258529, SCN3B, DGKB, MAMLD1, ADGRL3, MSRA, CCDC142, HSD17B7, LLGL1, SNX24, MSTO1, KLHL38, UTP14A, SLC22A5, CSNK1A1, SLC16A12, MRS2, PODNL1, GPR176,
PALM, GABRG1, ENG, FAM47E-STBD1, GRB10, NUP85, SAR1B, MAN2A1, ELMOD1, POMP, GFPT2, PCYOX1L, MUC6, RASA3, TMCC3, MCM8, PCDHGA2, ITIH2, MYL7, RAB6B, CLDN5, CFTR, APBA2, EPHA5, PPHLN1,
ZNF251, ZNF354C, GJD2, NDUFA7, ATP5MJ, SLC29A4, ACER2, GALNT17, MED12L, SMC6, ZNF70, DCLK1, CHLSN, MIF4GD, TCEAL9, DERA, PCDH19, CPED1, NOTCH2NLB, PSD, EML3, TM4SF19-DYNLT2B, MEX3D, CCDC127, PPP2R5A,
PCCB, IL1RAP, CDK17, DEPTOR, ACOX1, ENSG00000287856, LYPD6, ZSCAN21, TRMT10B, ERCC6, ENSG00000271949, PRRG3, ERMN, ZNF793, APH1B, SLC15A2, ARID4A, KCNJ9, IFT70B, TMEM107, KCNE3, EIF2S2, CH25H, SLC8A2, RABGAP1L,
ST8SIA6, CPLX1, PI16, HYAL3, ATF4, JAKMIP3, ARPIN-AP3S2, MEGF10, FOXG1, FGF12, UNC13D, AGT, CDH2, MAMDC2, FST, ZNF221, CPSF2, DCAF10, ENSG00000288640, TNNC1, UNC13C, FOXQ1, MIMS1, ENSG00000285953, PRDM10,
FIGNL2, MATCAP2, SIN3B, SRBD1, CACNA1A, SPECC1, ZNF185, CFAP44, EPB41L3, FAM86B1, IARS2, SIX5, ENSG00000289282, CDON, INPP5E, GPR137C, ZNF182, ENSG00000260371, SMIM1, CEBPZOS, MITF, TMEM256-PLSCR3, TRMT5, HECA, CCL7,
DUSP6, CELF6, RIC8B, C2CD4C, ALDH6A1, PCDHGA3, PRSS22, IQGAP2, FMOD, ENSG00000289720, FAM20B, XYLT1, PLLP, NDRG2, ENSG00000261915, CDK5RAP1, SYS1-DBNDD2, C8orf48, RAB3A, NOLC1, MCAT, ENSG00000268083, ALPP, IFT80, ST8SIA2,
IFT88, PADI2, SLC17A7, ZNF71, SLC7A8, GNPAT, TYW1, LGALS8, NOVA2, OTOGL, SLC38A4, ENSG00000267168, GPC1, MMP2, TAMM41, CNTNAP2, FBLIM1, KCNK4, TXNDC9, DOCK9, FBXL13, CD99L2, MYO18A, FAABTP, PCIF1,
CHRDL1, UGGT1, TBC1D30, ZNF839, MALL, RAB9A, PRKAG2, SMIM7, PDE8A, MT3, TNFRSF13C, PRDM5, MRPS27, QDPR, KLHL26, ATP8A2, ATP2B4, CLMP, FASTKD3, SHPK, CCDC158, RFX3, NYAP2, PCDHB6, IGFBP2,
SLC9A9, CNBP, MFSD2B, ATP2A1, ENSG00000264324, GOPC, TACC3, PRSS1, COX18, ISLR, ZNF784, ERG, MAP2K6, AARSD1, TRAPPC3, DCHS2, RIGI, PLAT, ZNF25, TBX18, GAD2, DEK, STK10, FBXO38, EPYC,
SPARCL1, SAAL1, THSD8, CTTNBP2NL, MCHR1, DERPC, CBARP, DIO2, RCAN2, MAB21L1, DNAH11, DYM, CDKN3, COL5A1, GLB1L3, GASK1B, SCNN1G, GDPD1, NSG2, SGSM1, SEMA4B, TEK, SKA2, PTPRR, XKR4,
OTX1, PGAM4, SMIM10L3, KDM1A, ATG3, CACNG2, DPP3, ODF2L, DIXDC1, P2RY2, VDAC3, PWWP3A, ZNF879, NCAN, DCUN1D5, LDAH, SS18L1, OCLN, SVEP1, EGLN2, ENSG00000259522, SLC7A10, SLIT1, VWA5B2, DLGAP5,
ZFP3, MT2A, ESRRG, CD68, BCL11B, SEPTIN10, ARHGAP44, MAGEA1, CD8A, TIGD1, CHST12, RASGEF1C, CEPT1, ALCAM, ENSG00000256206, TLCD2, PIGG, SHISA2, NBPF1, LRPAP1, PLXNC1, SEPSECS, DACT1, GUCY1A2, PGA3,
VDAC1, HSD17B6, ANKRD2, SRSF3, CLPX, HACE1, ANKRD18B, FBH1, ARPP21, C8orf44-SGK3, TMEM237, FTO, PPFIA2, ENSG00000214265, ZNF236, ARFIP2, ACO2, RALGPS1, CPLANE1, RWDD2A, PCDHGA11, LMAN1, SNCAIP, RBPMS2, BAIAP3,
NUP107, BCL2L2, SEPTIN3, LTB4R2, GLCE, KCNQ1, ENSG00000289697, ENSG00000283515, TRNT1, WLS, SLC24A3, EGR4, TMEM176B, NPIPA7, C2CD4A, SLC6A12, ELOVL2, ZFAND4, UBXN6, PDXDC1, PKP4, ECT2, SLC6A7, TUG1, DSTN,
CACNA2D1, SPHKAP, PRXL2A, LDAF1, MRPL34, SLC13A3, ARAP1, YIPF2, PPAN, NR2C1, NFRKB, MTREX, BGN, DOCK11, RGS7, ENSG00000276087, ANO3, RASEF, IQCN, FBXO33, CCDC22, ATP11C, UBAC1, SOX11, PHYHIPL,
SLC9A2, ESR1, ENSG00000260729, STXBP5L, RRP1B, SLC38A8, ADAMTS5, PTP4A1, AFG2B, SUCLG1, PACSIN1, BANF1, SLIT3, SNRNP27, SLC12A6, KIF5A, PDGFRB, VPS50, CACNG4, CNTNAP3, EXOC6, EPPK1, CTNND2, ADAM9, CNTNAP5,
AEBP1, TMEFF1, CDH7, SLC38A6, GPX1, ITFG2, SLTM, PCDH20, MTG2, HDHD5, USP44, CERS1, ENSG00000289791, PDCD6-AHRR, SAMD10, PWWP2B, MYH6, VEGFC, DHRS11, PLP1, KCNC3, MEIS3, RPL22L1, HENMT1, GABRD,
CACNB4, MTMR10, RAMAC, DCP1B, TENT4B, EBAG9, ZNF302, DHRS7B, WWC2, ACVRL1, B4GALT4, ENSG00000268173, ZMAT5, DDX41, KCNRG, CMSS1, ENSG00000288053, ZNF184, PPP3CB, PNPT1, FMNL3, RAB22A, KIF26B, ENSG00000124593, VASN,
SPATA6L, WSB1, AMFR, GOLPH3L, EPHA3, PTPRK, UTP20, KIAA1755, DOCK3, CSPG5, SGPP2, MTURN, MICU3, WDCP, PCDHGA5, GLIS3, GPR37L1, PRELP, PEDS1, SCCPDH, PCDHAC2, ATOX1, C4orf33, ABLIM2, ADARB1,
ANKRD39, TMC5, DIP2C, PAPSS2, OPHN1, SLC34A2, ARMC12, ARSB, SART3, IFT46, TUSC1, PPP4R2, RBM6, SPDL1, EPHB6, SLITRK5, ZFTA, PCDHA8, SLC35D2-HSD17B3, BCAS2, SLC25A45, TMEM130, MAS1, ZDHHC1, RAMACL,
RNF207, PITPNM2, CHRM3, CXCL2, CLEC2L, HES6, NADSYN1, GPC2, TMEM14C, ENSG00000270149, ITGA9, LYRM1, ACAD10, NCKAP5, USP7, RNF157, FBXO11, ZFYVE19, IKZF5, GNG7, DNAJC24, BICDL1, FRMD4A, SLITRK6, CENPH,
C21orf58, ENSG00000261832, ENSG00000288695, HLTF, DLGAP3, AMER2, KNDC1, PLSCR1, ADGRF5, CLMN, ISOC1, NIT2, MPDZ, CAMKV, DNM3, LRRC34, NT5DC1, SKAP2, DBI, GPR153, NID2, SLITRK3, TOLLIP, GMFB, RIMBP3C,
EIF1AY, LRCH2, NCAM1, LIMCH1, H2AJ, TLCD4-RWDD3, ZNF500, CSPP1, PRG4, ENSG00000285635, OVCA2, SPIDR, CUL4A, PPP1R9A, HEPACAM, TMEM196, APAF1, TNK2, MRPL13, FAM120C, SAMD9L, ZNF558, PLSCR4, SUPT3H, FGF14,
VPS33B, ECHS1, KCNC1, GSTM3, DTNB, ENSG00000258465, NALF1, MAPK14, IFNAR2-IL10RB, ELK1, GSN, PCDHA1, SNX27, SAP130, AZI2, PIK3R3, GOLM2, P2RY13, PRMT7, IDH2, HFM1, TMEM143, CRADD, TIMP3, KBTBD11,
RPL18A, EEF1E1-BLOC1S5, IFT70A, MAN1B1, BCAS1, EOMES, NUDT2, IKBIP, CAMK2G, SLC25A14, THOC6, ENSG00000267022, PAXX, SNAPC3, FAM221A, SYT11, ALG2, KBTBD11-OT1, TRPM3, EEF1A1, DMAP1, TCERG1L, ADAM12, SEMA5B, SOWAHA,
BCL10, ALDH4A1, ENSG00000285791, ERMARD, KLHL6, NAGK, ZRANB3, GOLGA5, UBQLN1, APOL2, ADPRS, ENSG00000284057, SYTL1, A2M, PPME1, THAP2, ENSG00000251357, KCNMA1, GLRX3, COBLL1, GRK5, FBXO2, TSPAN9, MINPP1, KIAA1217,
C22orf39, CHMP2B, PARM1, GABRA2, RPL7L1, ENSG00000261147, HAND2, RIMBP2, SIRPB1, NBAS, SLC38A3, KCNF1, BMPER, PRKAR1B, EFEMP1, GBA1, SLC45A1, CSMD2, TPRG1L, CABYR, DIS3L2, ENSG00000288637, FAM50B, VPS36, SV2B,
POPDC1, THRB, HLCS, AHRR, ZNF593, NDUFB1, PRKD3, SNCB, DUSP19, ADAMTS4, NSA2, BTBD17, SDS, EGFLAM, LRFN5, CACNA1C, WFS1, DENND2C, PTPRM, PTPN5, SPRY3, C1QL3, SELENOT, FHL1, CTNNA3,
ERCC5, PFAS, SLC35A3, TAGLN3, ZNF740, ARHGEF16, GDAP1, CDC42BPB, DNAJC8, CUL2, UBLCP1, PEG3, SEC23IP, BCAS4, ENSG00000125695, CAMTA2, JAM2, NEGR1, CEP72, TMC7, OLIG1, RAD50, B3GNT2, ENSG00000266076, CCDC92B,
DYNC1LI2, GREB1, SAMD12, ENSG00000285779, ENSG00000288671, ZNF528, ZNF568, ENSG00000267059, PTK2B, KCNAB2, EHHADH, SERPINE2, TYW3, TM9SF1, RHOQ, ZNF461, SMARCAL1, LRRC2, PRKCB, VAMP4, CACNG3, ARHGEF15, CZIB, ATP1A2, CEACAM6,
TYMS, PTCHD4, APLNR, EPS15, YTHDC2, SYT13, NET1, BRD7, ADH5, PHLDB1, PAPSS1, TRAF3IP2, CCND3, BEST1, DISP2, TLCD5, ABTB1, DNAJC18, MTFR1L, RAPGEF4, MARCHF4, H4C12, MIA-RAB4B, C1QC, TAF1B,
SLC7A4, RPE, ZDHHC8, GRM5, DNAJC3, S100A2, ZNF440, CTDP1, ADAMTS12, SLC18B1, SLC33A1, PGR, TYROBP, TRIM59-IFT80, CPXM1, CKMT2, ENSG00000258064, CCDC148, INSM1, TBX5, ENSG00000288683, SMARCA2, CRY1, YPEL5, BTBD10,
PEX5L, ATP6V1G2-DDX39B, BST2, ENSG00000288710, ENSG00000266953, KCNA6, CRYL1, CARMIL1, RBM27-POU4F3, VLDLR, ENSG00000289695, DDX19B, ATP6V0E2, DHRS1, EFL1, RPL27, PROX1, KL, WDR54, SUN1, PEX2, SLFN11, PPM1L, AP3B1, LAP3,
NPHP3-ACAD11, MRPS25, ZNF669, UNC5C, RBM14-RBM4, ENSG00000285253, RAB13, SCG2, ADRA1B, METTL6, EGFL7, MMAB, TOMM6, JPH4, CNTFR, PCDH8, TTC9, ENSG00000196826, WASF3, MINDY4, CTF1, SIAH3, RCAN1, GDI2, PHYHIP,
ENSG00000258830, PTPRA, ENSG00000260537, LRRFIP2, TIPE3, OST4, PRORP, ATG13, SLC6A4, RAPGEFL1, RSAD2, C8orf34, OSMR, ST6GALNAC5, CITED2, ST18, FZD9, ISCA2, FLT1, LAMTOR3, GSTA1, KLHL7, ZNF510, ACTG2, WDR72,
THY1, PRR13, ENSG00000251569, GSDME, ENSG00000266086, EDRF1, SMIM10L2B, USP9Y, FAF1, RASAL1, GRHL1, PCDHGA4, HS2ST1, APOL1, AK9, FSBP, UGP2, LRRC4C, DCAF4, ADRA2A, TAS2R4, CNTN2, ENSG00000256861, HEMK1, ARMH1,
ENSG00000288894, ENSG00000283977, P3H1, NAA35, RIMS1, EZH1, IFT54, CTIF, KCNH7, TPST2, ZNF468, REG1A, DNAH14, NELL2, MED7, LAMA4, GGCX, AHI1, SORCS1, PSMC3, HERC3, SYNJ2BP-COX16, ENSG00000266302, TNFSF15, CLIP3,
KTN1, ENSG00000272305, BLOC1S5-TXNDC5, MAGI2, LIPT2, CISD1, LYAR, LGALSL, CNPY2, BCL6, SPOUT1, ATP8A1, TPTEP2-CSNK1E, ID4, LAMA2, MAOA, CRTAC1, AUH, STRA6, SRRD, ENSG00000285942, PLA2G6, FAT3, WBP4, GJB6,
SIDT1, UBE2F-SCLY, GNA15, PDIA5, CLEC1A, SETD6, ADAMTS6, TCFL5, LCORL, GMPR2, DNMT3B, HNMT, XIRP2, ZNF34, PDLIM3, SLIT2, RNF150, GET4, ZBTB43, SKP1, ROR1, WWP1, H1-0, ENSG00000258461, PCDHGB7,
KIF2C, TRIQK, EFNB3, RELN, ENSG00000273217, KCNIP1, UFSP1, MGAT4C, CTNNBIP1, RUMY4, DENND1B, RSRC1, CHL1, TFCP2L1, ATP2B3, WARS1, HTR2C, METTL23, ENSG00000258790, HRH3, GABRB2, NEDD4, SLC31A2, GIMAP4, ENSG00000286239,
KIF11, ABCC4, SMIM3, NTRK3, NGFR, FGB, CDKN1C, GTF2IRD1, BAIAP2L1, TBC1D32, GPR12, TSPAN7, TIE1, FUT9, MYO6, ZBTB1, TLE1, ARVCF, TIMM17B, SIAH1, NEFM, ENSG00000289027, NSUN5, INTU, RECK,
PAK3, CCDC186, NTMT1, AVPI1, KCNQ3, PPP1R21, CCDC136, CD200, FBXO10, BCAN, MUC5AC, CES3, ARHGEF10L, NICN1, PCDHGC4, MSANTD3-TMEFF1, NUP210L, PLEKHA7, MAP4K2, LAMP2, DDX3Y, DPY19L3, AGPAT4, OGDHL, THBS3,
SLITRK4, TXNDC16, CAMKK2, IQCE, HNRNPUL2-BSCL2, CDC16, TUBE1, SIRAL2, SLC2A8, OPRM1, STAG1, GNAQ, ENSG00000288721, MRPL40, H2BC3, GGT7, TRAPPC11, MYOM2, MYEF2, RASGRF1, UBE2V1, RAB2A, ENSG00000256646, MPND, ENSG00000290315,
TBC1D9, RMND1, RASIP1, SNX16, FRAT2, DEMA1, ABCC3, MAPRE3, ADGRB1, PCLO, SGCB, ACOT8, ZCCHC3, HTR7, PCDHA11, DNM1, GLI3, FOXO3B, PDZRN3, ENSG00000284776, TRAPPC6A, F13A1, B3GNT9, PLCXD3, TERF2IP,
ENSG00000288684, SUPV3L1, SYTL5, CACNA2D3, TMEM108, KIF20B, ASTN2, ACVR1, IFITM10, WDR59, MAGIX, PRSS2, EHMT2, EML1, MBNL1, STOM, SLC1A3, CLVS2, ANK3, GEMIN4, ENSG00000257411, GRM1, ANKRD34B, ERCC8, PMS1,
FAM13B, SCGB2B2, RAB11FIP3, BACE1, N4BP2, ENSG00000285382, TUBB3, RNF2, PTDSS2, CAPNS1, RSKR, OGFR, GPRC5B, CCDC80, NMT2, RHOBTB1, GSTZ1, MCF2L, ZNF511-PRAP1, NFS1, ZNF322, STX1B, LDLRAD4, CERS4, TRMT2A,
TUBB1, NAA16, PPP4R4, SMIM14, ENSG00000284431, OLFM3, BOLA3, ENSG00000272741, ENSG00000284989, ESCO1, ANK2, TNS2, CELF5, DCHS1, CC2D1A, HPS3, GPRASP1, LUZP2, EMC3, RHPN1, NOVA1, PCDHGC3, UQCRB, SPATA13, ANO4,
LONRF2, PGAP3, F2RL2, MN1, ODAPH, ERC2, PCDHA12, RAB19, INMT-MINDY4, TTR, NOL4, SH2D3C, WDR1, TMEM87B, SREK1IP1, RALA, CDK5R2, TCEAL4, SYT4, TMCC2, SCN8A, CKMT1B, GTF2H3, PLPP6, TMC4
